Organism: Homo sapiens
Source: miEAA, GO Annotations indirect mature

microRNAs (56):
- hsa-miR-548x-3p
- hsa-miR-4328
- hsa-miR-3152-3p
- hsa-miR-548aq-3p
- hsa-miR-155-5p
- hsa-miR-92b-3p
- hsa-miR-548am-3p
- hsa-miR-484
- hsa-miR-2113
- hsa-miR-301a-5p
- hsa-miR-4653-5p
- hsa-miR-4752
- hsa-miR-548ae-3p
- hsa-miR-23b-3p
- hsa-miR-593-5p
- hsa-miR-3921
- hsa-miR-6833-5p
- hsa-miR-7113-5p
- hsa-miR-6077
- hsa-miR-548ah-3p
- hsa-miR-548bb-3p
- hsa-miR-146a-3p
- hsa-miR-4778-3p
- hsa-miR-1-3p
- hsa-miR-125b-5p
- hsa-let-7a-5p
- hsa-miR-211-3p
- hsa-let-7b-5p
- hsa-miR-92a-3p
- hsa-miR-363-3p
- hsa-miR-615-3p
- hsa-miR-548d-3p
- hsa-miR-367-3p
- hsa-miR-5010-3p
- hsa-miR-25-3p
- hsa-miR-21-5p
- hsa-miR-3129-3p
- hsa-miR-548j-3p
- hsa-miR-137-3p
- hsa-miR-140-3p
- hsa-miR-7-5p
- hsa-miR-106a-3p
- hsa-miR-301b-5p
- hsa-miR-5583-5p
- hsa-miR-769-5p
- hsa-miR-3190-3p
- hsa-miR-548h-3p
- hsa-miR-6753-5p
- hsa-miR-32-5p
- hsa-miR-3692-3p
- hsa-miR-193b-3p
- hsa-miR-548ac
- hsa-miR-5589-3p
- hsa-miR-548z
- hsa-miR-548aj-3p
- hsa-miR-4733-3p

microRNA set: valine biosynthetic process (GO:0009099)
